# Usher Syndrome

Organism: Homo sapiens
Source: Harmonizome dataset DisGeNET Gene-Disease Associations
Set type: disease
Association: gene-disease associations curated from genetic association studies
Measurement: genetic association by data aggregation from genome-wide association and other genetic association studies

A syndrome characterized by a combination of hearing loss and visual impairment. (Human Disease Ontology, DOID_0050439)

Genes (100):
- ERG (ETS transcription factor ERG)
- GNAT2 (G protein subunit alpha transducin 2)
- COCH (cochlin)
- MMP11 (matrix metallopeptidase 11)
- HARS2 (histidyl-tRNA synthetase 2, mitochondrial)
- ABHD12 (abhydrolase domain containing 12, lysophospholipase)
- HARS1 (histidyl-tRNA synthetase 1)
- PATJ (PATJ crumbs cell polarity complex component)
- GPRC6A (G protein-coupled receptor class C group 6 member A)
- MRGPRX3 (MAS related GPR family member X3)
- ACTB (actin beta)
- MRGPRX1 (MAS related GPR family member X1)
- SEC23B (SEC23 homolog B, COPII component)
- PRPH2 (peripherin 2)
- GSTT2 (glutathione S-transferase theta 2 (gene/pseudogene))
- PEX6 (peroxisomal biogenesis factor 6)
- IL36RN (interleukin 36 receptor antagonist)
- HCAR3 (hydroxycarboxylic acid receptor 3)
- CDH23 (cadherin related 23)
- CNGB1 (cyclic nucleotide gated channel subunit beta 1)
- CLRN1 (clarin 1)
- WFS1 (wolframin ER transmembrane glycoprotein)
- PROM1 (prominin 1)
- INTS2 (integrator complex subunit 2)
- STATH (statherin)
- PDZD7 (PDZ domain containing 7)
- USH1C (USH1 protein network component harmonin)
- ASH1L (ASH1 like histone lysine methyltransferase)
- PDC (phosducin)
- NR4A3 (nuclear receptor subfamily 4 group A member 3)
- GUCA1A (guanylate cyclase activator 1A)
- FADS6 (fatty acid desaturase 6)
- ZDHHC24 (zDHHC palmitoyltransferase 24)
- FGL1 (fibrinogen like 1)
- MEF2C (myocyte enhancer factor 2C)
- CEP78 (centrosomal protein 78)
- USH1G (USH1 protein network component sans)
- GBX2 (gastrulation brain homeobox 2)
- NOC2L (NOC2 like nucleolar associated transcriptional repressor)
- ALMS1 (ALMS1 centrosome and basal body associated protein)
- LCA5 (lebercilin LCA5)
- MYO15A (myosin XVA)
- HPS1 (HPS1 biogenesis of lysosomal organelles complex 3 subunit 1)
- ISG15 (ISG15 ubiquitin like modifier)
- RPE (ribulose-5-phosphate-3-epimerase)
- NOTCH2 (notch receptor 2)
- SOX3 (SRY-box transcription factor 3)
- CDHR1 (cadherin related family member 1)
- REN (renin)
- ESPN (espin)
- RLBP1 (retinaldehyde binding protein 1)
- C10orf105 (chromosome 10 open reading frame 105)
- ADGRV1 (adhesion G protein-coupled receptor V1)
- WHRN (whirlin)
- LGR6 (leucine rich repeat containing G protein-coupled receptor 6)
- TYR (tyrosinase)
- CEP250 (centrosomal protein 250)
- EDNRB (endothelin receptor type B)
- ABCC8 (ATP binding cassette subfamily C member 8)
- PHPT1 (phosphohistidine phosphatase 1)
- LPAR3 (lysophosphatidic acid receptor 3)
- MYO7A (myosin VIIA)
- GJB2 (gap junction protein beta 2)
- OTOF (otoferlin)
- GPR171 (G protein-coupled receptor 171)
- ASIC5 (acid sensing ion channel subunit family member 5)
- RCVRN (recoverin)
- PLXNA2 (plexin A2)
- ALDH7A1 (aldehyde dehydrogenase 7 family member A1)
- AP3B1 (adaptor related protein complex 3 subunit beta 1)
- MYO5B (myosin VB)
- FZD4 (frizzled class receptor 4)
- ARSG (arylsulfatase G)
- FGF3 (fibroblast growth factor 3)
- IMMT (inner membrane mitochondrial protein)
- OTOP2 (otopetrin 2)
- NUCB2 (nucleobindin 2)
- VEZT (vezatin, adherens junctions transmembrane protein)
- BBS1 (Bardet-Biedl syndrome 1)
- OMP (olfactory marker protein)
- GPR151 (G protein-coupled receptor 151)
- PCDH15 (protocadherin related 15)
- USH2A (usherin)
- GC (GC vitamin D binding protein)
- CIB2 (calcium and integrin binding family member 2)
- CHML (CHM like Rab escort protein)
- ANK3 (ankyrin 3)
- NINL (ninein like)
- SLC4A7 (solute carrier family 4 member 7)
- STS (steroid sulfatase)
- RPGR (retinitis pigmentosa GTPase regulator)
- ENG (endoglin)
- PCARE (photoreceptor cilium actin regulator)
- PLD4 (phospholipase D family member 4)
- MRGPRX4 (MAS related GPR family member X4)
- LRRC32 (leucine rich repeat containing 32)
- OXER1 (oxoeicosanoid receptor 1)
- CIB1 (calcium and integrin binding 1)
- ASCL1 (achaete-scute family bHLH transcription factor 1)
- ASAH1 (N-acylsphingosine amidohydrolase 1)

Link: https://www.disgenet.org/browser/0/1/0/C1568247
